Life stage: 262 min post first-cleavage Ce
Species: Caenorhabditis elegans
Database: WormBase development annotations
Description: The time period encompassing the 262nd minute post first cleavage at 20 Centigrade with respect to Sulston's lineage tree.
Identifier: WBls:0000373
Parent terms: is a occurrent; is a C. elegans life stage occurring during gastrulation; part of gastrulating embryo Ce

Genes expressed at this stage: WBPaper00040986 (82):
- alr-1 (Homeobox ARX homolog alr-1)
- ama-1 (DNA-directed RNA polymerase II subunit RPB1)
- attf-4 (AT hook-containing protein attf-4)
- B0310.2 (C2H2-type domain-containing protein;Putative zinc finger protein B0310.2)
- C25D7.10 (TPT domain-containing protein)
- C50F7.5 (Basic proline-rich protein)
- cdc-5L (Cell division cycle 5-like protein)
- ceh-16 (Homeobox protein engrailed-like ceh-16)
- ceh-21 (Homeobox protein ceh-21)
- ceh-32 (Homeobox protein ceh-32)
- ceh-36 (Homeobox protein ceh-36)
- ceh-41 (Homeobox domain-containing protein)
- ceh-43 (Homeobox domain-containing protein;Homeobox protein ceh-43)
- ceh-6 (Homeobox protein ceh-6)
- cep-1 (Transcription factor cep-1)
- cnd-1 (Neurogenic differentiation factor 1)
- dhhc-10 (Palmitoyltransferase)
- die-1 (C2H2-type domain-containing protein)
- dpl-1 (Transcription factor dpl-1)
- dpy-31 (Zinc metalloproteinase dpy-31)
- dsl-1 (Delta-like protein dsl-1)
- eef-1A.1 (Elongation factor 1-alpha)
- egl-27 (Egg-laying defective protein 27;GATA-type domain-containing protein)
- egl-5 (Homeobox protein egl-5)
- elt-1 (GATA-type domain-containing protein;Transcription factor elt-1)
- elt-6 (Transcription factor elt-6)
- eor-1 (C2H2-type domain-containing protein;Zinc finger protein)
- F16B12.6 (DUF7747 domain-containing protein)
- F21D5.9 (C2H2-type domain-containing protein)
- fkh-4 (Forkhead box protein fkh-4)
- gadr-1 (pseudo)
- ges-1 (Gut esterase 1)
- glp-1 (glp-1/Notch intracellular domain)
- hlh-16 (BHLH domain-containing protein)
- hlh-26 (Helix-loop-helix protein 26)
- hlh-3 (Helix-loop-helix protein 3)
- hnd-1 (Hand transcription factor 1)
- lin-11 (Protein lin-11)
- lin-26 (Transcription factor lin-26)
- lin-32 (Protein lin-32)
- lin-39 (Homeobox protein lin-39)
- lsy-27 (Zinc finger protein lsy-27)
- mab-5 (Homeobox protein mab-5)
- madf-10 (MADF domain-containing protein)
- mep-1 (MOG interacting and ectopic P-granules protein 1)
- mir-57 (ncRNA)
- mnm-2 (Zinc finger protein mnm-2)
- moe-3 (CCCH-type zinc finger protein moe-3)
- myrf-2 (Myelin regulatory factor homolog 2, N-terminal)
- nfyb-1 (Nuclear transcription factor Y subunit nfyb-1)
- nhr-171 (Nuclear receptor domain-containing protein)
- nhr-2 (Nuclear hormone receptor family member nhr-2)
- nhr-23 (Nuclear hormone receptor family member nhr-23)
- nhr-25 (Nuclear hormone receptor family member nhr-25)
- nhr-49 (NR LBD domain-containing protein;Nuclear hormone receptor family member nhr-49)
- nhr-67 (Nuclear hormone receptor family member nhr-67)
- nhr-68 (NR LBD domain-containing protein;Nuclear hormone receptor family member nhr-68)
- nhr-69 (Nuclear hormone receptor family member nhr-69)
- nhr-79 (Nuclear hormone receptor family member nhr-79;Nuclear receptor domain-containing protein)
- pal-1 (Homeobox protein pal-1)
- pbrm-1 (Bromo domain-containing protein;HMG box domain-containing protein)
- pgp-3 (Multidrug resistance protein pgp-3)
- pha-4 (Defective pharyngeal development protein 4)
- pros-1 (Homeobox protein prospero homolog 1)
- R144.3 (C2H2-type domain-containing protein)
- rad-54.L2 (Helicase ARIP4;Helicase ATP-binding domain-containing protein)
- rbm-26 (C3H1-type domain-containing protein;RRM domain-containing protein)
- saeg-2 (Suppressor of activated egl-4 protein 2)
- sdz-28 (BTB domain-containing protein)
- sma-9 (Transcription factor sma-9)
- sup-37 (C2H2-type domain-containing protein)
- swsn-7 (ARID domain-containing protein;SWI/SNF chromatin remodeling complex subunit swsn-7)
- T22C8.3 (C2H2-type domain-containing protein)
- tbx-11 (Putative T-box protein 11)
- tbx-35 (T-box transcription factor tbx-35)
- tbx-8 (T-box transcription factor tbx-8)
- tbx-9 (T-box transcription factor tbx-9)
- tlp-1 (Zinc finger protein tlp-1)
- tps-2 (Alpha,alpha-trehalose-phosphate synthase;Trehalose-6-phosphate phosphatase C-terminal domain-containing protein)
- unc-130 (Forkhead box protein unc-130)
- vab-7 (Homeobox protein vab-7)
- zip-8 (bZIP transcription factor 8)
